Organism: Caenorhabditis elegans
Source: WormBase anatomy annotations

Genes expressed here (7):
- egl-18 (Putative transcription factor egl-18): WBPaper00004833
- elt-6 (Transcription factor elt-6): WBPaper00004833
- lin-12 (lin-12/Notch intracellular domain): WBPaper00002635
- ten-1 (EGF-like domain-containing protein;Teneurin-1;Tox-GHH domain-containing protein): WBPaper00025239
- pes-1 (Forkhead box protein pes-1): WBPaper00001926
- hcp-3 (Histone H3-like centromeric protein hcp-3): uncertain, WBPaper00005281
- hlh-2 (Helix-loop-helix protein hlh-2): WBPaper00002826

Genes expressed here: WBPaper00040986 (29):
mml-1 mep-1 B0310.2 hlh-26 swsn-7 F16B12.6 isw-1 skr-8 attf-2 glp-1 ZK185.1 egl-27 gadr-1 sdc-2 ceh-36 ceh-27 aptf-4 fkh-4 hsp-3 sdz-28 nfyb-1 moe-3 lin-13 T22C8.3 lsy-27
eor-1 ceh-21 die-1 tbx-11

Structure: ABplpapp
embryonic cell
Identifier: WBbt:0006420
Parent terms: is a embryonic cell
